Organism: Homo sapiens
Source: miEAA, SM2miR mature

microRNAs (17):
hsa-miR-668-3p, hsa-miR-32-5p, hsa-miR-503-5p, hsa-miR-152-3p, hsa-miR-182-5p, hsa-miR-183-5p, hsa-miR-183-3p, hsa-miR-497-5p, hsa-miR-24-3p, hsa-miR-542-3p, hsa-miR-27a-5p, hsa-miR-25-3p, hsa-miR-219a-5p, hsa-miR-15b-3p, hsa-miR-26b-3p, hsa-miR-199a-3p, hsa-miR-450a-5p

microRNA set: Ethanol
